GO term: heparin proteoglycan metabolic process
Species: Sus scrofa
Database: Gene Ontology annotations
Description: The chemical reactions and pathways involving heparin proteoglycans, which consist of a core protein linked to a heparin glycosaminoglycan. The heparin chain is composed of the repeating disaccharide unit beta-(1,4)-N-acetyl-D-glucosamine-alpha-(1,4)-hexuronic acid, the former being either sulfated or deacetylated on its amino group as well as sulfated on one of its hydroxyl groups, and the latter being e a mixture of sulfated and nonsulfated D-glucuronic and L-iduronic acids. Heparin is similar to heparan sulfate but it contains more N-sulfate and O-sulfate groups. Heparin proteoglycans are stored selectively in the secretory granules of mammalian mast cells.
Identifier: GO:0030202
Synonyms: heparin metabolism
Parent terms: is a proteoglycan metabolic process
Child terms with annotated genes: heparin proteoglycan biosynthetic process (5)
Aspect: biological process
Evidence codes: IBA biological aspect of ancestor; IEA electronic annotation

Genes annotated directly (2):
- HPSE (heparanase): involved in, IEA
- NAGLU (N-acetyl-alpha-glucosaminidase): involved in, IBA

Further genes annotated to more specific terms (5):
- GLCE (glucuronic acid epimerase)
- NDST2 (N-deacetylase and N-sulfotransferase 2)
- NDST3 (N-deacetylase and N-sulfotransferase 3)
- NDST4 (N-deacetylase and N-sulfotransferase 4)
- SLC10A7 (solute carrier family 10 member 7)
